Gene set: collagen and cuticulin-based cuticle extracellular matrix (GO:0060102)
Species: Caenorhabditis elegans
Database: WormEnrichr library Coexpression Predicted GO Cellular Component 2018
Set type: genes predicted for the term from their co-expression with genes already linked to it

Genes (173):
acdh-1, acox-1.2, acox-1.4, acox-1.6, act-1, act-5, adk-1, ahcy-1, aldo-1, alp-1, amt-4, anmt-2, anmt-3, asb-2, asg-2, atn-1, bar-1, bcat-1, bcf-1, blmp-1, C18B2.5, C26B9.5, cdh-10, copa-1, copb-1,
copb-2, copg-1, cpr-5, cpt-4, cpz-1, cpz-2, csq-1, ctsa-2, ctsa-3.1, cyn-1, D2092.4, daf-22, daf-6, daf-9, dap-3, dapk-1, deb-1, dhs-28, dhs-3, dpy-13, dpy-5, dre-1, eat-20, ech-5, eff-1,
egl-13, egl-15, elo-2, elo-3, elo-4, epg-3, etfa-1, etfb-1, ets-4, exc-15, F11E6.8, F26A10.2, F32H5.1, F35H10.10, F47B7.2, F54D1.6, F56F10.1, fce-1, fozi-1, fshr-1, gas-1, gbf-1, gcst-1, ges-1, gldc-1,
got-1.2, grh-1, gsnl-1, gta-1, haf-4, haf-9, hmit-1.3, hpd-1, hphd-1, ile-2, irg-8, K02G10.5, kat-1, lev-11, lgc-21, lin-29, lin-42, lon-1, lon-3, lrp-1, madf-5, mans-2, maph-1.1, mca-2, meic-1,
moe-3, mppa-1, mthf-1, mua-3, mup-4, mxl-3, myo-3, myrf-1, nep-17, nep-22, nuo-5, pacs-1, pan-1, pat-4, pcp-2, pcp-3, pcp-4, pgm-2, pho-1, ptc-3, qua-1, R07E3.1, rack-1, rfgp-2, rig-6,
rol-6, rpl-24, rpl-3, rpl-4, rpl-6, rpl-8, rps-3A, rpsa-1, sams-1, sdha-1, sec-23, set-27, sma-5, smd-1, smp-2, spg-7, sqt-1, srf-3, suro-1, T10H10.2, tag-10, tag-343, tba-4, tfg-1, tpi-1,
trak-1, trx-3, tsn-1, tsp-14, tufm-1, unc-15, unc-54, unc-82, vab-19, vha-11, vha-12, vha-16, vha-4, vha-5, vha-6, wah-1, Y16B4A.2, Y32F6B.1, Y37E3.17, Y38F2AR.12, Y39G8B.1, ZC190.4, zyx-1
